# fbxl5

Organism: Homo sapiens
Source: Harmonizome dataset GeneRIF Biological Term Annotations
Set type: biological term
Association: gene-biological term associations from literature-supported statements describing functions of genes
Measurement: association by literature curation

F-box and leucine-rich repeat protein 5. This gene encodes a member of the F-box protein family which is characterized by an approximately 40 amino acid motif, the F-box. The F-box proteins constitute one of the four subunits of ubiquitin protein ligase complex called SCFs (SKP1-cullin-F-box), which function in phosphorylation-dependent ubiquitination. The F-box proteins are divided into 3 classes: Fbws containing WD-40 domains, Fbls containing leucine-rich repeats, and Fbxs containing either different protein-protein interaction modules or no recognizable motifs. The protein encoded by this gene belongs to the Fbls class and, in addition to an F-box, contains several tandem leucine-rich repeats. Alternatively spliced transcript variants have been described for this locus. [provided by RefSeq, Aug 2010] (NCBI Entrez Gene Database, 26234)

Genes (4):
FBXL5, CTTN, HERC2, SSBP1
